3rd ventricle choroid plexus epitheilum
Mus musculus, Alliance of Genome Resources curated wild-type expression

Identifier: EMAPA:37055
Parent terms: is a choroid plexus epithelium; part of 3rd ventricle choroid plexus
Aspect: anatomical structure

Genes expressed here (2):
- Myo7a (myosin VIIA): (TS24, RNA in situ) PMID:9278160
- Slc29a4 (solute carrier family 29 (nucleoside transporters), member 4): (TS28, RNA in situ) PMID:17408864
